Structure: hyp7
Species: Caenorhabditis elegans
Database: WormBase anatomy annotations
Description: Postembryonic large hypodermal syncytium
Identifier: WBbt:0004650
Parent terms: is a hyp7 precursor cell

Genes expressed here (1):
- lon-3 (Cuticle collagen lon-3): WBPaper00005272
